Organism: Homo sapiens
Source: Harmonizome dataset CTD Gene-Chemical Interactions
Set type: chemical
Association: gene-chemical associations by manual literature curation
Measurement: association by literature curation

Genes (53):
AKR1C1, AKR1C2, AKR1C3, AKT1, ALB, APP, ASIC1, CALCA, CCNB1, CYP2C9, EIF4E, ELAVL1, FAAH, FOS, GDF15, GUSB, HPGD, HRAS, ICAM1, IFNG, IL10, IL11, IL1B, IL6, KNG1,
MAPK1, MAPK11, MAPK14, MAPK3, MAPKAPK2, MAPKAPK3, NFKB1, NGFR, NQO1, PSCA, PTGS1, PTGS2, RELA, RXRA, SELL, TIMP1, TNF, TP53, UGT1A1, UGT1A10, UGT1A3, UGT1A4, UGT1A6, UGT1A7, UGT1A8,
UGT1A9, UGT2B4, UGT2B7

Gene list: Flurbiprofen
A fluorobiphenyl that has formula C15H13FO2. (Chemical Entities of Biological Interest Ontology, CHEBI_5130)
Link: http://ctdbase.org/detail.go?type=chem&acc=D005480
